Organism: Mus musculus
Source: Enrichr library Allen Brain Atlas
Set type: genes expressed above or below the brain average in a brain structure
Resource: http://www.brain-map.org/

Up-regulated or higher (301):
Rab4b, Mknk1, Rpf2, Vat1, Klhl21, Ankrd2, Usp29, Slc5a11, Blcap, Hao2, Zfp57, N4bp1, Trp73, Adhfe1, Pcdh17, Sema3c, Tmem190, Kdm5a, Prss37, C17ORF80, Sgo2a, Ccn4, Tac2, Cyp17a1, Thsd1,
Sdc2, Ndn, Ebf4, Derl2, Fbp2, Magel2, Nrg4, INS, Gcc1, C20ORF141, Apoa1, Capza1, Gnpat, Galr1, Sigirr, Gabrq, Pak1ip1, Exoc3l2, Rpl3l, Slc38a10, Tbc1d10c, Cd99l2, Slc5a8, Gpr22, Mttp,
Klhl36, Pex7, Tpo, Klhdc10, Cct5, Ptch1, Tmem215, Shmt1, Fxyd6, C20ORF194, Scarb2, Gap43, Mrgpre, Pnck, Ccnj, Hmgb4, Rcn1, Bysl, P3h3, Tfap2e, Gpc3, Chst7, Dnajb4, Nasp, Ralb,
Phf13, Pgr, Cadm1, Nhej1, Mxd3, KIAA1024L, Rps12, Dync2h1, Il36a, Vav1, Map3k11, Psme1, S100pbp, Kcnk16, Hnrnpd, Pbx1, Fbxo10, Nts, Usp27x, Spink1, Bicdl2, Cnot10, Exosc7, Coq8b, Arhgap27,
Itih3, Zdbf2, Rps7, Slc40a1, Fbxo3, N4bp2l1, Cyp24a1, Tifa, Rxfp3, Ring1, Cntnap2, Spcs2, Rabif, Pgam1, Zbtb5, Gtf2h2, Ssbp4, SERPINA1, Trat1, Cpne2, Tril, Atg16l2, Isyna1, Ormdl3, Tra2b,
Pdxk, Stard3nl, Crh, Chd1l, C14ORF166, Galnt1, Get1, Bsdc1, Ucn3, Cebpe, Ccl11, Ar, Hoxa10, Sdc4, Oxt, Rfc5, Heatr1, Cdca7, Epm2aip1, Hap1, Pcbp4, Eno4, Faim2, Tmx4, C14ORF180,
Mboat7, Vps28, Zfhx3, Prmt2, Cd200, Gfra1, Pfdn2, Lhx6, Gnb3, Trh, Dock6, Donson, Cdk5rap3, Pak3, Tead2, Xrra1, Pex3, Gabrg1, Armc10, Golga5, C7ORF43, Ascl1, Erg, Ngb, Ifit1,
Gbx1, Efna5, Grb10, Slc32a1, Tmem183a, Cnn2, Hspe1, Cnot6l, Gad2, Cryzl1, LOC102288414, Cdkn2c, Mesd, Prlr, Tspan15, Nme3, Lrrc15, Arvcf, Dicer1, Sorcs1, Oit3, Pik3ip1, Sod3, Daam1, Prps1l1,
Tcea1, Trhr, Phospho2, Nup88, Usp11, Rps27a, Idh2, Tmem86a, Slc12a1, Ecel1, Frmpd2, Cpsf4, LOC728392, Kprp, Ctns, Cbx5, Gal, Nipal4, Parp8, Cct7, Celsr3, Tsn, Lmod3, Prkcsh, Ngfr,
Cib2, Npy2r, Peg10, Arr3, Pdia6, Gpx3, Dync2li1, Tm4sf20, Tex22, Calcr, Wsb1, Gnai2, Rps15, Vat1l, Rtl5, Zbtb2, Dtx4, Nnat, Rtl3, Gad1, Txndc2, Top3a, Gprasp1, Frat1, Cirbp,
Adamts18, Nt5c1b, Mest, Erp29, Tyms, Avp, Mesp1, Bmp10, Atxn7l3b, Cartpt, Ankrd1, Gpr101, Rfxank, Rhbdd2, Rev3l, Tubg2, Tmcc3, Podxl2, Wbp1, Ddx55, Maged1, Grik1, Esr1, Dner, Cybb,
Rfesd, Mettl1, Baiap3, Pnoc, Tfcp2, Ttll4, Pcdh8, Cop1, Arl6, Nlrc5, Aamp, Col6a2, Cmas, Nenf, Or51a7, Spint2, Asb4, Txndc5, Fhl1, Rps21, C5ORF42, Mc4r, Sell, Pcyox1, Pla2g3,
ZNF483

Down-regulated or lower (300):
Abca5, Abhd6, Acacb, Acox2, Acox3, Actl6a, Adad1, Adck2, Adgra2, Adsl, Agxt2, Amz1, Anks1, Apobec2, Arl6ip4, Arsa, Atp2c1, B3gat2, Bcdin3d, Bicd2, Blzf1, Btbd2, Bzw2, C16ORF59, C1qtnf5,
C3, C3ORF20, C4ORF50, C5ORF22, Cacna1s, Camsap1, Cby2, Cby3, Ccdc13, Ccdc33, Ccdc87, Ccdc93, Cd164l2, Cdk5rap2, Cdv3, Cenpw, Cep43, Cox17, Coxfa4l2, Crisp1, Cwf19l2, Dbp, Ddx51, Dexi, Dmgdh,
Dnaaf10, Dnai1, Dolk, Dph1, Dsn1, Eif2b3, Elp4, Eme1, Eml4, Eno1, Erbb2, Ercc3, Erf, Evx2, Exoc8, F5, Fam78a, Farp1, Fbxl15, Fbxo48, Fbxw8, Foxp3, Fsd1l, Fut2, Fzd9,
Gale, Galnt9, Gk5, Glis3, Glrx5, Glt8d2, Gna12, Gnb5, Gpr4, Gpr84, Gtf2a1, Gtf2e1, Gtpbp1, Gtpbp3, Guca2b, Hectd3, Helq, Hemk1, Hexa, Higd1c, Hmgcl, Cpd, Hoxc5, Hs3st3a1, Htra4,
Ifnb1, Igf1r, Il12b, Il9r, Inpp1, Insr, Ints6l, Iqcg, Iqub, Irag2, Itpkb, Jmjd4, Kazald1, Kcnj3, Kctd18, KIAA0355, KIAA0586, Kif13b, Kif1c, Kif20a, Sco1, Klhdc7a, Kmt5a, Krt71, Krt73,
Krt77, Larp6, Lats1, Lig4, Lim2, Lipf, Loxl1, Lpxn, Lrrcc1, Lrriq3, Lta, Luzp2, Mad2l2, Mak16, Man2a1, Map1lc3a, Matn3, Mbd1, Mcm2, Mdfic, Med20, Mex3a, Mfap3l, Mfap4, Mia2,
Minpp1, Mlx, Mon1a, Morn5, Mrps2, Mrrf, Msl1, Mtch2, Mtnr1b, Mtpap, Mucl3, Mybphl, Mylpf, Ncapd3, Ndufa3, Ndufb6, Nfic, Nfya, Nkain2, Nol10, Notch1, Nox1, Nr1h2, Nrn1l, Nudt12,
Nup155, Ofd1, Olig3, OR3A3, Or51i1, OR5J2, Ostn, Paip1, Papln, Pars2, Pccb, Pcdha12, Pcdhb11, Pcdhgb1, Pcyox1l, Pdia5, Peds1, Pgp, Phlda2, Pik3c2a, Pirt, Pklr, Pla2g2d, Plxdc1, Pno1,
Pole4, Polr1b, Polr1c, Pou1f1, Prkaa2, Prr5l, Prss56, Psmb3, Ptcd3, Qtman, Rab11a, Rab34, Rab38, Rara, Rbfa, Rdm1, Rgs6, Rnf181, Rpa1, Rpusd3, Rtel1, Rwdd1, Rwdd4a, Rxfp4, Samd15,
Samm50, Satl1, Sclt1, Scnn1b, Scrt2, Sec23a, Septin5, Sgsh, Sh3pxd2a, Shmt2, Slc17a3, Smyd4, Snap23, Soat1, Spa17, Spata4, Srsf9, Sstr3, Sstr5, Ssu72, St3gal6, Stard10, Stat5a, Stk39, Supt7l,
Svil, Syap1, Taf1b, Taf2, Tbl1xr1, Tdrd9, Tent4a, Tfap4, Tgif1, Tgif2, Tigd5, Timm8a1, Tmem184c, Tmem63b, Tmem81, Tmem87a, Tnfaip8, Tnks2, Tomm22, Triobp, Tsc22d4, Tspan12, Ttc21a, Ttc23l, Tubb1,
Tyk2, Ubac1, Ube2g1, Ubox5, Ubxn8, Ufd1, Upp1, Usp3, Usp48, Vps18, Vwa5b1, Wdr89, Wwp1, Yipf6, Ythdc2, Zfp212, Zfp354b, Zfp62, Zfp672, Zfp800, Zkscan3, Zmat3, ZNF184, ZNF266, ZNF438

Gene list: dorsomedial preoptic area, intermediate part
